dendritic cells myeloid CD8a-
Mus musculus, Enrichr library Mouse Gene Atlas

Set type: genes expressed above or below average in a tissue or tissue sample
Resource: http://biogps.org/downloads/

Genes (188):
1600010M07Rik, Fut4, D10Ertd638e, Arl10, Cyria, Zfp334, Gm5084, Zfp770, 2700089I24Rik, Tmem44, 6330582A15Rik, Abl1, Fgr, LOC100502888, Slc46a3, Krtap12-1, Ppfia4, Gm15506, Meaf6, Lrrn1, Tbc1d9, Relb, Atox1, Dpy19l1, Tns3,
Irak4, Krtap3-1, Ccr2, 1810012K16Rik, Skap2, 5430434I15Rik, Plekha1, Krtap4-6, Mcemp1, Trappc5, 2310005E17Rik, Igh-VJ558, Hlcs, Flt3, Bmf, AI605517, Gle1, Dock4, 5830432F11Rik, Bmp15, Pramel7, Dnase1l3, Prcp, LOC73899, Ttll11,
Tsc22d1, Rem1, Vmn1r54, Tsix, Etv3, Cd209c, BC013712, Dna2, 4921506L19Rik, Krtap4-16, 9430069I07Rik, 2610012C04Rik, Synj1, Mthfs, Relt, Ap1s2, Plbd1, Lpcat2, Map3k14, Rab43, Ppp2r3c, 2610021J01Rik, Adgre4, 4930474A20Rik, Amz1,
Cib2, Cd209e, Batf3, H2-DMa, R3hcc1l, D6Ertd527e, 4933428L01Rik, Ube4b, Cplane1, BC005685, Abi1, Zfp248, Atp10b, Pmaip1, Wasl, Piwil4, Serpinb12, E230029C05Rik, Itgax, 5430437J10Rik, Adgrg5, Haus8, Cbfa2t3, H2-Aa, Mefv,
Dclk2, Nop53, BC051628, A130001G05Rik, Ptchd1, C030011I16Rik, Dpp4, Tifab, 4933403L11Rik, Trim60, Lrrk1, D9Wsu90e, Gpr183, Slco5a1, Krtap4-25, Abca9, Treml4, Aebp2, Cyp4f16, Slc39a9, Mapk14, Gpr35, Btg2, D730045A05Rik, Ccdc88a,
Prr5l, Uvrag, Plxnc1, Zglp1, Scyl3, Lce1g, Supt7l, Sdccag8, Zbtb46, Traf1, Ap4b1, St8sia1, Polh, Ly6i, Cd209a, Rpusd2, Pip4k2a, Rogdi, 1700122C19Rik, Fem1c, Nav1, Nxpe4, Ggt5, Tasl2, Trafd1,
Bex6, St8sia6, Clec4a3, Jak2, AU022331, C78888, Plagl1, Rap1a, Cxcl9, Abcg3, Strc, Kcnk6, Ffar2, LOC552909, Marveld1, AU022297, Il1r1, 5730596P11Rik, Sirpb1a, Ier5, D7Ertd128e, Lsp1, Ctsh, Pot1b, Cd7,
Fbrsl1, Grk3, 4930519N06Rik, Tbc1d4, Rgs2, Rp2, Kynu, Hfe, Gm3764, Dbx2, Tlr5, Spaca3, Otulinl
